Organism: Homo sapiens
Source: GenCC gene-disease validity submissions

Genes (1):
- SERPING1 (serpin family G member 1): supportive (autosomal dominant, Orphanet) PMID:24456027

Disease: hereditary angioedema type 2
Identifier: MONDO:0015054
